VEGFR2 mediated vascular permeability
Rattus norvegicus, Reactome, Enrichment Map gene sets

Identifier: R-RNO-5218920.1
Note: members projected from human orthologs

Genes (26):
Vav2 Mapkap1 Pak3 Prr5 Vav1 Ctnnb1 Akt2 Rac1 Jup Vav3 Calm3 Pak2 Nos3 Akt1 Ctnnd1 Pak1 Cdh5 Akt3 Rictor Hsp90aa1 Trib3 Mtor Pdpk1 Mlst8 Cav1
Them4
